Down Epi
Homo sapiens, Enrichr library Enrichr Users Contributed Lists 2020

Set type: gene lists contributed by users
Resource: https://maayanlab.cloud/Enrichr

Genes (599):
ACAP2, ACBD3, ACIN1, ADGRG2, ADGRL1, ADGRL2, AEBP1, AFAP1, AFF4, AGO2, AHNAK, AHNAK2, AHR, AKAP12, AKAP13, ALKBH1, AMOTL1, AMOTL2, ANKRD11, ANKRD12, ANKRD17, ANTXR1, APBB2, APLP2, APP,
ARCN1, ARF6, ARFGAP1, ARGLU1, ARHGAP29, ARHGAP5, ARHGEF12, ARHGEF2, ARHGEF25, ARHGEF40, ARID1A, ARID4B, ARID5B, ARL8A, ARPC1A, ASAP1, ASH1L, ATF4, ATP2A2, ATP6V0B, ATP6V1G1, ATRX, ATXN1, ATXN2, ATXN2L,
ATXN7L3B, BASP1, BAZ1B, BCL9L, BCLAF1, BDNF, BIRC6, BMPR1A, BPTF, BRD2, BRD3, BRD4, BRI3, BTBD7, BTG1, CALM2, CAMK2D, CAPRIN1, CBX6, CCDC80, CCDC88A, CCND2, CCNL1, CCNL2, CCSER2,
CDC42BPA, CDC42EP3, CDC42SE1, CDH11, CDKN1A, CDV3, CEBPB, CEBPG, CELF1, CELF2, CEMIP, CEP164, CGGBP1, CHCHD2, CHCHD2P9, CHCHD7, CHD1, CHD4, CHD8, CHIC2, CHRAC1, CLTC, CNOT4, CNOT6, COL1A1,
COL1A2, COL3A1, COL4A2, COL5A1, COL5A2, COL6A1, CREB3L1, CREBBP, CRK, CSNK1A1, CSNK1D, CSNK2A1, CSNK2A3, CTDSP2, CUEDC1, CUL1, CUL3, CUL5, CXXC5, CYP1B1, DAG1, DCLK1, DCTN4, DCUN1D5, DDIT3,
DDR1, DDR2, DDX17, DDX3X, DDX42, DDX5, DDX50, DDX6, DENR, DESI2, DLC1, DNAJC5, DST, DTNBP1, DTX3, DUSP1, E2F4, EFNA5, EFNB2, EGLN2, EGR1, EIF1B, EIF2S2, EIF3A, EIF4A2,
EIF5, EIF5B, ELF2, EMC6, ERBIN, EVA1B, EXT1, EYA4, FAM168B, FAM174A, FAM76A, FARP1, FAT1, FBN2, FGF7, FGFR1, FGFR2, FHL2, FLNA, FMR1, FN1, FNDC3A, FNDC3B, FOS, FOSL2,
FOXC1, FOXD1, FOXN3, FOXP1, FOXP2, FOXP4, FRMD6, FUS, FZD1, FZD2, GAS1, GATAD2B, GEMIN7, GGNBP2, GLG1, GNAQ, GNB1, GNG5, GNG5B, GNL3, GOLGA4, GOLGB1, GOLPH3, GORASP2, GRB10,
GSK3B, GTF2I, GXYLT2, H6PD, HDAC7, HECTD1, HES1, HIF1A, HMG20B, HNRNPA0, HNRNPDL, HNRNPF, HP1BP3, HS6ST2, HSPG2, ID1, ID3, IER2, IER3, IER5, IFRD1, IGF1R, IGF2BP2, IL6ST, IRF2BP2,
JTB, JUN, JUNB, JUND, KANK2, KANSL2, KCMF1, KCNQ1OT1, KCTD10, KDM2A, KDM5B, KDM5C, KDM6B, KIF1B, KIF5B, KLF3, KLF6, KLF9, KLHDC2, KMT2A, KMT2E, KRAS, KRCC1, KRIT1, LARP1,
LARP4B, LDB1, LENG8, LIMA1, LIMD1, LIMS1, LMO4, LOX, LPP, LRP1, LRRC32, LRRC58, LSM1, LSM8, LTBP3, LUC7L2, LUZP1, LZTS2, MACF1, MAEA, MAF1, MAFG, MALAT1, MAP4K3, MAP4K4,
MAP4K5, MAP7D1, MAPKAPK2, MARCKS, MARCKSL1, MAT2A, MAT2B, MAZ, MBNL1, MBNL2, MCL1, MCRIP1, MECOM, MED13L, MEF2A, MEG3, MEIS2, METAP2, MFF, MICAL2, MID1, MIDN, MIER1, MLLT3, MMP2,
MORF4L2, MPRIP, MRPL57, MSL1, MTDH, MXD4, MXRA8, MYADM, MYCBP2, MYH10, MYO10, N4BP1, NCKAP1, NCOR1, NCOR2, NDEL1, NEAT1, NEDD4, NET1, NFAT5, NFE2L1, NFE2L2, NFIB, NFIC, NFIX,
NIPBL, NISCH, NKTR, NPEPPS, NR2F6, NR3C1, NSD1, NUAK1, NXN, OGT, OSMR, PAFAH1B1, PAK2, PAPPA, PAWR, PAX8, PBRM1, PBX1, PCBP1, PCDH19, PDCD6, PDGFRB, PDLIM5, PDS5A, PEAK1,
PEG3, PHF20L1, PHF3, PHIP, PHLDA3, PHLDB2, PIEZO1, PIGP, PIK3R1, PKD1, PKN2, PLEC, PLK2, PLXNA1, PMEPA1, PMP22, PNISR, PNRC1, PNRC2, POLR2A, POP7, PPFIBP1, PPIG, PPM1A, PPP1CC,
PPP1R12A, PPP1R15A, PPP2CA, PPP3CA, PPP4R2, PRRC2A, PRRC2B, PRRC2C, PRRX2, PTBP3, PTEN, PTMS, PTP4A2, PTPN1, PTPN14, PUM1, PUM2, PURA, QRICH1, RAB10, RAB14, RAB22A, RAB24, RAB2A, RAB5A,
RAB6A, RAB6C, RAB6D, RALBP1, RAP1B, RAP1BL, RARG, RB1CC1, RBBP6, RBFOX2, RBM17, RBM25, RBM39, RBM5, RBMS1, RBPJ, RERE, REST, RFLNB, RGS17, RHEB, RHOB, RICTOR, RLIM, RND3,
RNF4, RNF7, RNPS1, ROCK1, ROCK2, RRBP1, RSF1, RSPO2, RSRP1, RTF1, RUNX1T1, RYK, SAC3D1, SAMD4B, SBNO1, SCAF11, SCARF2, SEC24D, SEC31A, SEC62, SEL1L, SENP6, SETBP1, SETD2, SETD5,
SGK1, SH3GL1, SIVA1, SKI, SLC12A2, SLC20A1, SLC38A2, SLC61A1, SMC6, SMIM12, SMIM3, SNRNP70, SON, SOX11, SOX4, SPACDR, SPSB1, SPTBN1, SREK1, SRP19, SRPK2, SRRM1, SRRM2, SRSF10, SRSF11,
SRSF5, SRSF6, SSBP3, SSNA1, SSU72, ST3GAL5, STAT3, STK24, STRN3, SUSD6, SVEP1, SYNPO, TAB2, TANC1, TAOK1, TBL1X, TBL1Y, TBX15, TCF12, TCF4, TEAD1, TENM3, TGFBR2, THBS1, THRAP3,
TIA1, TIMM23, TIMM23B, TIMP3, TJP1, TLK1, TM2D1, TM2D2, TMEM165, TMEM234, TMEM60, TNFRSF11B, TNFRSF1A, TNKS2, TNRC18, TNRC6A, TNRC6B, TOP2B, TOR1AIP1, TOR1AIP2, TPR, TRA2A, TRA2B, TRAF4, TRAPPC4,
TRAPPC6B, TRIM35, TRIO, TRIP11, TRIP12, TRIP6, TSC22D1, TSC22D2, TTC14, TTC28, TTC3, TTYH3, TWIST1, UBAP2L, UBC, UBE2B, UBE2H, UBE2J2, UBE2M, UBE2R2, UBE2W, UBE3A, UBE4B, UBN1, UBN2,
UBR2, UBR4, UBR5, UBXN4, UNC50, USP34, USP47, USP9X, VAPA, VASN, VCF1, VCL, VEZF1, VGLL3, VMP1, VPS4B, WAC, WASF2, WASL, WBP4, WDR26, WLS, WNK1, WNT16, WWC2,
WWTR1, XBP1, XIST, XPOT, YEATS4, YPEL3, YTHDC1, YY1, ZBTB20, ZBTB38, ZBTB7A, ZC3H15, ZCRB1, ZFAND5, ZFHX3, ZFP36, ZFP36L1, ZFP36L2, ZFP91, ZMAT3, ZMIZ1, ZNRF1, ZRANB2, ZYX
